# Familial Thoracic Aortic Aneurysm 4

Organism: Homo sapiens
Source: Rat Genome Database disease ontology annotations
Evidence codes: EXP inferred from experiment; IAGP association of genotype and phenotype

Genes annotated directly (5):
- MYH11 (myosin heavy chain 11): EXP from CTD; IAGP from ClinVar; IAGP from OMIM; 14 more
- CEP20 (centrosomal protein 20): IAGP from ClinVar PMID:22318994
- BMERB1 (bMERB domain containing 1): IAGP from ClinVar PMID:22318994
- TSC1 (TSC complex subunit 1): IAGP from ClinVar PMID:10227394
- NDE1 (nudE neurodevelopment protein 1): IAGP from ClinVar PMID:17576681; IAGP from ClinVar PMID:25741868

Identifier: DOID:9000664
Synonyms: AAT4; Aortic aneurysm-aortic dissection and patent ductus arteriosus; FAA4
Parent terms: is a patent ductus arteriosus; is a thoracic aortic aneurysm
